GO term: thiosulfate-cyanide sulfurtransferase activity
Species: Candida albicans SC5314
Database: Gene Ontology annotations
Description: Catalysis of the reaction: thiosulfate + hydrogen cyanide = thiocyanate + sulfite + 2 H+.
Identifier: GO:0004792
Parent terms: is a sulfurtransferase activity
Aspect: molecular function
Evidence codes: IBA biological aspect of ancestor

Genes annotated directly (2):
- CAALFM_CR07020WA (thiosulfate sulfurtransferase): enables, IBA
- UBA4 (Uba4p): enables, IBA
